Structure: dorsal zone of dorsal telencephalon
Species: Danio rerio
Database: Alliance of Genome Resources curated wild-type expression
Description: Telencephalic nucleus which is the most dorsally located part of the dorsal telencephalon and surrounds the central zone of dorsal telencephalon. From Neuroanatomy of the Zebrafish Brain.
Identifier: ZFA:0000506
Synonyms: area dorsalis telencephali, zona dorsalis; Dd; dorsal zone of D; dorsal zone of dorsal telencephalic area
Parent terms: is a telencephalic nucleus; part of dorsal telencephalon
Aspect: zebrafish anatomy

Genes expressed here (16):
- adcyap1b (adenylate cyclase activating polypeptide 1b): (Adult, immunohistochemistry) PMID:29535004
- calb2b (calbindin 2b): (Adult, immunohistochemistry) PMID:16320255
- crhb (corticotropin releasing hormone b): (Adult, RNA in situ) PMID:17436299
- dre-mir-221 (microRNA 221): (Adult, RNA in situ) PMID:17711588
- dre-mir-222 (microRNA 222): (Adult, RNA in situ) PMID:17711588
- gfra1a (gdnf family receptor alpha 1a): (Adult, RNA in situ) PMID:20572899
- gfra1b (gdnf family receptor alpha 1b): (Adult, RNA in situ) PMID:20572899
- gmfb (glia maturation factor, beta): (Adult, RNA in situ) PMID:29655639
- kiss1ra (KISS1 receptor a): (Adult, immunohistochemistry) PMID:31471710
- septin3 (septin 3): (Adult, RNA in situ) PMID:28261064
- septin5a (septin 5a): (Adult, RNA in situ) PMID:28261064
- septin5b (septin 5b): (Adult, RNA in situ) PMID:28261064
- septin8a (septin 8a): (Adult, RNA in situ) PMID:28414113
- septin8b (septin 8b): (Adult, RNA in situ) PMID:28414113
- ucn1 (urocortin 1): (Adult, RNA in situ) PMID:17436299
- zbtb18 (zinc finger and BTB domain containing 18): (Adult, RNA in situ) PMID:25556858
